# spermatid

Organism: Drosophila melanogaster
Source: Alliance of Genome Resources curated wild-type expression

One of 64, post meiotic, haploid male germ cells in a spermatid cyst, connected to other spermatids by cytoplasmic bridges. The loss of these cytoplasmic bridge (individualization) marks the end of the spermatid stage.

Genes expressed here (70):
- achi (achintya): (adult stage, immunohistochemistry) PMID:12756170
- ACXC (Adenylyl cyclase X C): (adult stage, northern) PMID:11180822; (spermatogenesis, northern) PMID:11180822
- Adgf-A2 (Adenosine deaminase-related growth factor A2): (spermatogenesis, immunohistochemistry) PMID:10967093; (adult stage, immunohistochemistry) PMID:10967093
- aly (always early): (adult stage, immunohistochemistry) PMID:12756170
- Aos1 (Activator of SUMO 1): (spermatogenesis, RNA in situ) PMID:18755298
- AP-1gamma (Adaptor Protein complex 1, gamma subunit): (adult stage, immunohistochemistry) PMID:21599933
- bol (boule): (spermatogenesis, immunohistochemistry) PMID:23209437; (adult stage, immunohistochemistry) PMID:23209437
- Cep164 (centrosomal protein 164): (adult stage, in situ reporter) PMID:36669498; (adult stage, immunohistochemistry) PMID:36669498
- Cep89 (Centrosomal protein 89kDa): (adult stage, in situ reporter) PMID:36669498; (adult stage, immunohistochemistry) PMID:36669498
- CG33309 (uncharacterized protein): (adult stage, RNA in situ) PMID:20138392
- cid (centromere identifier): (adult stage, immunohistochemistry) PMID:11735001
- Cog7 (Component of oligomeric golgi complex 7): (adult stage, in situ reporter) PMID:22946051; (spermatogenesis, in situ reporter) PMID:22946051
- Dhod (Dihydroorotate dehydrogenase): (adult stage, in situ reporter) PMID:7854318; (adult stage, protein function) PMID:7854318; 1 more
- dj (don juan): (adult stage, in situ reporter) PMID:9232593; (adult stage, in situ reporter) PMID:21652648; 2 more
- Dnaaf3 (Dynein axonemal assembly factor 3): (adult stage, in situ reporter) PMID:34553759
- Dnaaf4 (Dynein axonemal assembly factor 4): (adult stage, in situ reporter) PMID:35873488
- Dnaaf6 (Dynein axonemal assembly factor 6): (adult stage, in situ reporter) PMID:35873488
- eIF4E3 (eukaryotic translation initiation factor 4E3): (adult stage, immunohistochemistry) PMID:25849588; (spermatogenesis, immunohistochemistry) PMID:25849588
- eIF4E5 (eukaryotic translation initiation factor 4E5): (spermatogenesis, RNA in situ) PMID:36695474; (adult stage, RNA in situ) PMID:36695474
- eRF3 (eukaryotic translation release factor 3): (adult stage, western) PMID:9556329
- Fuca (alpha-L-fucosidase): (adult stage, RNA in situ) PMID:18556148
- fzo (fuzzy onions): (adult stage, immunohistochemistry) PMID:9230308; (spermatogenesis, immunohistochemistry) PMID:9230308
- Gga (Golgi-localized, gamma-adaptin ear containing, ARF binding protein): (adult stage, immunohistochemistry) PMID:21599933
- His3: (spermatogenesis, protein expression) PMID:9362542; (adult stage, protein expression) PMID:9362542
- His3.3A (Histone H3.3A): (adult stage, protein expression) PMID:9362542; (spermatogenesis, protein expression) PMID:9362542
- His3.3B (Histone H3.3B): (adult stage, protein expression) PMID:9362542; (spermatogenesis, protein expression) PMID:9362542
- hmw (hemingway): (adult stage, in situ reporter) PMID:24554765
- Hsp60C (Heat shock protein 60C): (adult stage, RNA in situ) PMID:16385159
- ifc (infertile crescent): (adult stage, protein expression) PMID:9819060
- lwr (lesswright): (spermatogenesis, RNA in situ) PMID:18755298
- Marf (Mitochondrial assembly regulatory factor): (adult stage, RNA in situ) PMID:12128227; (spermatogenesis, RNA in situ) PMID:12128227
- mfrn (mitoferrin): (adult stage, in situ reporter) PMID:20565922
- ms(2)29F: (adult stage, in situ reporter) PMID:22543869
- ms(3)K81 (male sterile (3) K81): (adult stage, in situ reporter) PMID:21383184
- Mst36Fa (Male-specific transcript 36Fa): (adult stage, RNA in situ) PMID:17201773
- Mst36Fb (Male-specific transcript 36Fb): (adult stage, RNA in situ) PMID:17201773
- Nep4 (Neprilysin 4): (adult stage, immunohistochemistry) PMID:19880729; (adult stage, RNA in situ) PMID:19880729
- oaf (out at first): (spermatogenesis, in situ reporter) PMID:7768442; (adult stage, in situ reporter) PMID:7768442
- orb (oo18 RNA-binding protein): (adult stage, northern) PMID:1638994; (spermatogenesis, northern) PMID:1638994
- orb2 (orb2): (spermatogenesis, immunohistochemistry) PMID:23209437; (adult stage, immunohistochemistry) PMID:23209437
- Pc (Polycomb): (spermatogenesis, in situ reporter)
- PI31 (Proteasome inhibitor 31 kDa): (adult stage, in situ reporter) PMID:21529711; (adult stage, immunohistochemistry) PMID:21529711
- porin (porin): (adult stage, immunohistochemistry) PMID:12207222
- Prosalpha3 (Proteasome alpha3 subunit): (spermatogenesis, in situ reporter) PMID:12421421
- Prosalpha3T (Proteasome alpha3 subunit, Testis-specific): (spermatogenesis, in situ reporter) PMID:12421421
- Prosalpha6 (Proteasome alpha6 subunit): (adult stage, in situ reporter) PMID:17728345
- Prosalpha6T (Proteasome alpha6 subunit, Testis-specific): (spermatogenesis, in situ reporter) PMID:12421421
- Prtl99C (Protamine-like 99C): (adult stage, RNA in situ) PMID:26673329
- Rbp4 (RNA-binding protein 4): (adult stage, immunohistochemistry) PMID:9111341
- Rcd-1r (Rcd-1 related): (adult stage, RT-PCR) PMID:22543869; (adult stage, in situ reporter) PMID:22543869
- Rtf1 (Rtf1): (spermatogenesis, RNA in situ) PMID:30845228
- sa (spermatocyte arrest): (spermatogenesis, immunohistochemistry)
- salto (salto): (spermatogenesis, in situ reporter) PMID:30601696
- ScsbetaA (Succinyl-coenzyme A synthetase beta subunit, ADP-forming): (spermatogenesis, immunohistochemistry) PMID:27052834; (adult stage, immunohistochemistry) PMID:27052834
- spag4 (sperm-associated antigen 4): (spermatogenesis, in situ reporter) PMID:20647369
- Sumo (Small ubiquitin like modifier): (spermatogenesis, RNA in situ) PMID:18755298
- tHMG1 (testis-enriched HMG-box-containing protein 1): (adult stage, immunohistochemistry) PMID:25464903; (adult stage, in situ reporter) PMID:25464903
- tHMG2 (testis-enriched HMG-box-containing protein 2): (adult stage, in situ reporter) PMID:25464903; (adult stage, immunohistochemistry) PMID:25464903
- tomboy20 (tomboy20): (adult stage, RNA in situ) PMID:15304338; (spermatogenesis, RNA in situ) PMID:15304338
- tomboy40 (tomboy40): (adult stage, RNA in situ) PMID:15304338; (spermatogenesis, RNA in situ) PMID:15304338
- tplus3a (testis-specific Plus3 domain a): (spermatogenesis, RNA in situ) PMID:30845228
- tplus3b (testis-specific Plus3 domain b): (spermatogenesis, in situ reporter) PMID:30845228; (spermatogenesis, RNA in situ) PMID:30845228
- twe (twine): (adult stage, in situ reporter) PMID:17611222; (spermatogenesis, in situ reporter) PMID:17611222
- twy (twitchy): (adult stage, immunohistochemistry) PMID:36669498; (adult stage, in situ reporter) PMID:36669498
- Uba2 (Ubiquitin-like activating enzyme 2): (spermatogenesis, RNA in situ) PMID:18755298
- Ulp1 (Ulp1): (spermatogenesis, RNA in situ) PMID:18755298
- uri (unconventional prefoldin RPB5 interactor): (adult stage, immunohistochemistry) PMID:18412953
- vis (vismay): (adult stage, immunohistochemistry) PMID:12756170
- whip (whipple): (adult stage, RNA in situ) PMID:20010932; (spermatogenesis, RNA in situ) PMID:20010932
- yuri (yuri gagarin): (spermatogenesis, immunohistochemistry) PMID:18477609

Further genes annotated to more specific terms (62):
ACXA, ACXB, alpha-Spec, alphaCOP, bb8, blanks, boly, c-cup, Cep290, CG10748, CG15278, CG30356, CG3330, CG4480, chb, CNT1, cola, d-cup, ddbt, dila, Drice, Dronc, eIF4E1, f-cup, Fas3,
Fmr1, G9a, gammaCOP, glob2, glob3, h-cup, hale, His2Av, His4:CG31611, hubl, Lasp, m-cup, Mst77F, Mzt1, ntc, p-cup, Pglym87, PpD6, ProtA, ProtB, Psa, r-cup, Rfx, s-cup, schuy,
sea, soti, sowi, spaw, sunz, swif, t-cup, Tbce, Tpl94D, w-cup, wa-cup, Zw10

Identifier: FBbt:00004942
Parent terms: is a male germline cell; part of spermatid cyst
Child terms with annotated genes: protein body (3); onion stage spermatid (11); pre-elongation spermatid (7); elongation stage spermatid (60); individualization stage spermatid (12); spermatocyte cell spectrosome (2); coalescence stage spermatid (1)
